Set: ammonium transport
Species: Danio rerio
Database: FishEnrichr library Phenotype GeneRIF Predicted zscore
Set type: genes predicted for the term from their co-expression with genes already linked to it

Genes (75):
- oxt (oxytocin)
- tmc2a (transmembrane channel-like 2a)
- nxph1 (neurexophilin 1)
- lrp2a (low density lipoprotein receptor-related protein 2a)
- cdc14aa (cell division cycle 14Aa)
- hnf1ba (HNF1 homeobox Ba)
- wnt9b (wingless-type MMTV integration site family, member 9B)
- hs3st3l (heparan sulfate (glucosamine) 3-O-sulfotransferase 3-like)
- slc4a4a (solute carrier family 4 member 4a)
- crhb (corticotropin releasing hormone b)
- cplx2a (complexin 2a)
- kif1b (kinesin family member 1B)
- thrb (thyroid hormone receptor beta)
- myo6b (myosin VIb)
- tmc1 (transmembrane channel-like 1)
- appa (amyloid beta precursor protein a)
- cib2 (calcium and integrin binding family member 2)
- hoxb8a (homeobox B8a)
- prnpa (prion protein a (Kanno blood group))
- eno2 (enolase 2)
- zbtb4 (zinc finger and BTB domain containing 4)
- appb (amyloid beta precursor protein b)
- guca1c (guanylate cyclase activator 1C)
- kcng4b (potassium voltage-gated channel modifier subfamily G member 4b)
- tbx2b (T-box transcription factor 2b)
- otol1a (otolin 1a)
- fgf10a (fibroblast growth factor 10a)
- opn4.1 (opsin 4.1)
- olfm1a (olfactomedin 1a)
- mbpa (myelin basic protein a)
- cntn1b (contactin 1b)
- pax2a (paired box 2a)
- atoh1a (atonal bHLH transcription factor 1a)
- atp6v1aa (ATPase H+ transporting V1 subunit Aa)
- snap25a (synaptosome associated protein 25a)
- neurod1 (neuronal differentiation 1)
- atp2b1a (ATPase plasma membrane Ca2+ transporting 1a)
- slc4a2a (solute carrier family 4 member 2a)
- synj1 (synaptojanin 1)
- gja1b (gap junction protein alpha 1b)
- opn1lw1 (opsin 1 (cone pigments), long-wave-sensitive, 1)
- pax8 (paired box 8)
- ccdc136b (coiled-coil domain containing 136b)
- rbm24a (RNA binding motif protein 24a)
- clstn1 (calsyntenin 1)
- ndrg4 (NDRG family member 4)
- slc1a2b (solute carrier family 1 member 2b)
- pgk1 (phosphoglycerate kinase 1)
- pcsk5a (proprotein convertase subtilisin/kexin type 5a)
- sptan1 (spectrin alpha, non-erythrocytic 1)
- scn8aa (sodium channel, voltage gated, type VIII, alpha subunit a)
- dmxl2 (Dmx like 2)
- ndrg1b (N-myc downstream regulated 1b)
- rhbg (Rh family B glycoprotein)
- gatd3l (glutamine amidotransferase class 1 domain containing 3, like)
- bhlhe22 (basic helix-loop-helix family, member e22)
- cacna1ab (calcium voltage-gated channel subunit alpha1 Ab)
- slc12a3 (solute carrier family 12 member 3)
- opn1sw2 (opsin 1 (cone pigments), short-wave-sensitive 2)
- atp1a1a.5 (ATPase Na+/K+ transporting subunit alpha 1a, tandem duplicate 5)
- glra1 (glycine receptor, alpha 1)
- mtbl (metallothionein-B-like)
- fgf10b (fibroblast growth factor 10b)
- gfi1aa (growth factor independent 1A transcription repressor a)
- rho (rhodopsin)
- mlc1 (modulator of VRAC current 1)
- elovl4b (ELOVL fatty acid elongase 4b)
- aldh1a3 (aldehyde dehydrogenase 1 family, member A3)
- s100b (S100 calcium binding protein, beta (neural))
- bhlhe40 (basic helix-loop-helix family, member e40)
- erbb3b (erb-b2 receptor tyrosine kinase 3b)
- gabrb2a (gamma-aminobutyric acid type A receptor subunit beta2a)
- rbp3 (retinol binding protein 3)
- gata3 (GATA binding protein 3)
- gfi1ab (growth factor independent 1A transcription repressor b)
